XERODERMA PIGMENTOSUM, COMPLEMENTATION GROUP C
Homo sapiens, Enrichr library DisGeNET

Set type: genes associated with a disease
Resource: https://www.disgenet.org

Genes (28):
- EPHB2 (EPH receptor B2)
- CDKN1B (cyclin dependent kinase inhibitor 1B)
- TP53 (tumor protein p53)
- CUL4A (cullin 4A)
- MAPK1 (mitogen-activated protein kinase 1)
- MMP1 (matrix metallopeptidase 1)
- EIF3A (eukaryotic translation initiation factor 3 subunit A)
- OGG1 (8-oxoguanine DNA glycosylase)
- POLH (DNA polymerase eta)
- CSNK2A1 (casein kinase 2 alpha 1)
- CCND1 (cyclin D1)
- TP73 (tumor protein p73)
- XRCC1 (X-ray repair cross complementing 1)
- CDKN2A (cyclin dependent kinase inhibitor 2A)
- DHFR (dihydrofolate reductase)
- ADA (adenosine deaminase)
- CAT (catalase)
- ARHGAP24 (Rho GTPase activating protein 24)
- ESR1 (estrogen receptor 1)
- XRCC3 (X-ray repair cross complementing 3)
- ERCC2 (ERCC excision repair 2, TFIIH core complex helicase subunit)
- CIB1 (calcium and integrin binding 1)
- NR1H2 (nuclear receptor subfamily 1 group H member 2)
- RAD23B (RAD23 nucleotide excision repair protein B)
- XPA (XPA, DNA damage recognition and repair factor)
- CETN2 (centrin 2)
- XPC (XPC complex subunit, DNA damage recognition and repair factor)
- EIF6 (eukaryotic translation initiation factor 6)
